# rheumatoid arthritis disease specific synovial fibroblast

Organism: Homo sapiens
Source: Harmonizome dataset TISSUES Text-mining Tissue Protein Expression Evidence Scores
Set type: tissue
Association: protein-tissue associations from automated text-mining of biomedical literature
Measurement: association by text-mining

Rheumatoid arthritis synovial fibroblasts constitute a quite unique cell type that distinguishes rheumatoid arthritis from other inflammatory conditions of the joints. (BRENDA Tissue and Enzyme Source Ontology, BTO_0004914)

Genes (142):
PMFBP1, MMP1, MMP3, IL1B, PSORS1C1, TNF, TADA1, WDFY3, SUMO1, CXCL16, CCR6, IL17A, IL18, CXCR6, TLR4, TLR2, CD4, MMP13, CCL2, IL1RN, FBXO3, IL22RA1, IL2RA, TLR3, CD68,
TNFSF10, JUN, IL18BP, TTC34, CXCR3, CAPN8, IL2, SLC25A19, CCL3, CASP4, CXCL5, SH3RF1, SENP1, AKT1, CD44, PTGS2, COMP, LGALS3BP, PHB2, CCRL2, IL16, FLT3LG, PRELP, MAPK13, VCAM1,
IL23A, IL33, TREX1, TNFRSF1A, DNAJC6, GPRC5A, MIR146A, CRP, TNFAIP8, MMP14, PLA2G1B, IL17RA, S100A4, IL6, ANXA5, CHAD, CDH11, PTGES, CCDC34, CACNA1F, C1QA, CCL20, MMP2, MMP9, CDSN,
TRAF3, NFKBIA, TIMP1, CXCL12, ICAM1, ADIPOR2, ROBO3, SMS, IRF3, CD163, IRAK4, PADI2, CCR5, TGFB1, PTGER4, CD40, C5AR1, ADIPOR1, IFNL1, ADAM10, IL10RA, PPIA, PSAT1, DYNLRB1, CLEC1B,
CD80, CXCL10, H1-5, RIPK2, C5, CXCL11, SUMO3, ICOSLG, DDR2, HYAL2, BMX, PLA2G4A, CD69, A2M, S100A8, STAT3, MAPK9, HDAC9, IL5, FUT1, SUMO2, CCR1, TNFRSF6B, CD200R1, DKK1,
S100A9, COPS5, SIRT6, ADGRE5, CD40LG, HDAC11, MST1, IGFBP7, MAPK11, IL13, CCL13, KLRG1, TLR9, TP53, CXCL8, BTK, CX3CR1
